# hydroxyapatite binding

Organism: Xenopus tropicalis
Source: Gene Ontology annotations
Aspect: molecular function
Evidence codes: IBA biological aspect of ancestor

Binding to hydroxyapatite, the calcium phosphate mineral of formula Ca10(PO4)6(OH)2 found both in rocks of nonorganic origin and as a component of bone and dentin.

Genes annotated directly (1):
- bglap (bone gamma-carboxyglutamate protein): enables, IBA

Identifier: GO:0046848
Synonyms: hydroxylapatite binding
Parent terms: is a small molecule binding
